proline dehydrogenase activity
Arabidopsis thaliana, Gene Ontology annotations

Catalysis of the reaction: L-proline + a quinone = (S)-1-pyrroline-5-carboxylate + a quinol + H+.

Identifier: GO:0004657
Synonyms: proline oxidase activity
Parent terms: is a oxidoreductase activity, acting on the CH-NH group of donors, quinone or similar compound as acceptor
Aspect: molecular function
Evidence codes: IBA biological aspect of ancestor; IEA electronic annotation; IGI genetic interaction; IMP mutant phenotype; ISS sequence or structural similarity

Genes annotated directly (2):
- ERD5 (Methylenetetrahydrofolate reductase family protein): enables, IMP PMID:8776899; IEA; IBA; ISS PMID:8776899
- AT5G38710 (Methylenetetrahydrofolate reductase family protein): enables, IGI with UniProtKB:P09368 PMID:20403182; IEA; IBA
